# HIST1H2AJ

Organism: Homo sapiens
Source: miEAA, NPInter mature

microRNAs (3):
hsa-miR-16-1-3p, hsa-miR-193b-3p, hsa-miR-324-3p
